Gene set: PMC11833364-tcr-14-01-340-supplementary.pdf-14-ZFP64_ZFP64
Species: Homo sapiens
Database: Harmonizome dataset Rummagene Transcription Factor Associations 2026
Study: PMC11833364
Set type: transcription factor
Association: gene-transcription factor associations from automated text-mining of biomedical literature
Measurement: association by text-mining

Genes (31):
COTL1 SAC3D1 HOXC11 PIK3CD SHFL SOX12 COL1A2 IFI35 LRR1 KIF11 DBF4B CKAP2 FGD6 NUDCD1 NMI CHN1 ERCC6L SENP5 FOXF2 SPARC RCN3 STK10 B3GNT4 CMSS1 PVR
FXYD5 LGALS1 RIPK2 CLIC4 B3GAT3 HROB
